epidermis morphogenesis
Gallus gallus, Gene Ontology annotations

The process in which the anatomical structures of the epidermis are generated and organized. The epidermis is the outer epithelial layer of an animal, it may be a single layer that produces an extracellular material (e.g. the cuticle of arthropods) or a complex stratified squamous epithelium, as in the case of many vertebrate species.

Identifier: GO:0048730
Parent terms: is a morphogenesis of an epithelium; part of epidermis development
Aspect: biological process
Evidence codes: IEP expression pattern

Genes annotated directly (1):
- MYC (v-myc avian myelocytomatosis viral oncogene homolog): involved in, IEP PMID:1879337
